Organism: Homo sapiens
Source: miEAA, NPInter mature

microRNAs (9):
hsa-miR-103a-2-5p, hsa-miR-214-5p, hsa-miR-218-1-3p, hsa-miR-22-3p, hsa-miR-370-3p, hsa-miR-424-5p, hsa-miR-665, hsa-miR-6893-3p, hsa-miR-7-2-3p

microRNA set: NONHSAG034017
